# heat shock protein binding

Organism: Caenorhabditis elegans
Source: Gene Ontology annotations
Aspect: molecular function
Evidence codes: IBA biological aspect of ancestor; IEA electronic annotation; IPI physical interaction

Binding to a heat shock protein, a protein synthesized or activated in response to heat shock.

Genes annotated directly (6):
- dnj-10 (DnaJ homolog dnj-10): enables, IEA
- hsp-12.3 (SHSP domain-containing protein): enables, IPI with hsp-12.2 PMID:9744800
- dnj-12 (DNaJ domain (prokaryotic heat shock protein)): enables, IEA
- unc-23 (BAG domain-containing protein): enables, IPI with hsp-1 PMID:26435886
- dnj-19 (DNaJ domain (prokaryotic heat shock protein)): enables, IEA
- hsp-12.2 (Heat shock protein Hsp-12.2): enables, IPI with hsp-12.3 PMID:9744800

Genes annotated directly: enables, IBA (11):
- cdc-37 (Hsp90 chaperone protein kinase-targeting subunit;putative Hsp90 co-chaperone cdc37)
- dnj-23 (J domain-containing protein)
- F11F1.1 (DUF148 domain-containing protein;SXP/RAL-2 family protein Ani s 5-like cation-binding domain-containing protein)
- F44E5.4 (Heat shock protein 70)
- F44E5.5 (Heat shock protein 70)
- hsp-1 (Heat shock protein hsp-1)
- hsp-3 (Heat shock 70 kDa protein C)
- hsp-4 (Endoplasmic reticulum chaperone BiP homolog;Heat shock 70 kDa protein D)
- hsp-6 (Heat shock protein hsp-6)
- hsp-70 (Heat shock protein 70)
- K07E8.6 (Cdc37 Hsp90 binding domain-containing protein)

Further genes annotated to more specific terms (17):
- clk-2 (Telomere length regulation protein clk-2)
- daf-41 (Co-chaperone protein daf-41)
- dnj-1 (DnaJ homolog subfamily B member 1)
- dnj-11 (DnaJ homolog subfamily C member 2)
- dnj-24 (J domain-containing protein)
- dnj-26 (J domain-containing protein)
- ebax-1 (SWIM-type domain-containing protein)
- F42A6.6 (Hikeshi-like N-terminal domain-containing protein;Hikeshi-like domain-containing protein)
- F47G9.4 (putative RING finger protein 207 homolog)
- fkb-6 (peptidylprolyl isomerase)
- hip-1 (STI1 domain-containing protein)
- pcrg-1 (Parkin coregulated gene protein homolog)
- pph-5 (Serine/threonine specific protein phosphatases domain-containing protein;Serine/threonine-protein phosphatase 5)
- skn-1 (BZIP domain-containing protein;Protein skinhead-1)
- sti-1 (Stress-induced-phosphoprotein 1)
- ttc-4 (Cns1/TTC4 wheel domain-containing protein)
- unc-45 (UNC-45/Cro1/She4 central domain-containing protein)

Identifier: GO:0031072
Parent terms: is a protein binding
Child terms with annotated genes: Hsp70 protein binding (13); Hsp90 protein binding (9)
